Organism: Homo sapiens
Source: EHMN, ConsensusPathDB

Genes (21):
ALDOB, HK1, SLC2A1, SLC2A10, SLC2A11, SLC2A12, SLC2A14, SLC2A2, SLC2A3, SLC2A4, SLC2A5, SLC2A6, SLC2A7, SLC2A8, SLC2A9, SLC5A1, SLC5A10, SLC5A12, SLC5A2, SLC5A3, SLC5A9

Pathway: Fructose and mannose metabolism
